Organism: Homo sapiens
Source: Probes & Drugs

Targets (11):
- CHRNA1 (cholinergic receptor nicotinic alpha 1 subunit): cellular pActivity 7.85
- CHRNA3 (cholinergic receptor nicotinic alpha 3 subunit): cellular pActivity 8.62
- CHRNA4 (cholinergic receptor nicotinic alpha 4 subunit): cellular pActivity 7.75
- CHRNB1 (cholinergic receptor nicotinic beta 1 subunit): cellular pActivity 7.85
- CHRNB2 (cholinergic receptor nicotinic beta 2 subunit): cellular pActivity 7.48
- CHRNB4 (cholinergic receptor nicotinic beta 4 subunit): cellular pActivity 8.62
- CHRND (cholinergic receptor nicotinic delta subunit): cellular pActivity 7.85
- CHRNG (cholinergic receptor nicotinic gamma subunit): cellular pActivity 7.85
- SLC6A2 (solute carrier family 6 member 2): cellular pActivity 5.68
- SLC6A3 (solute carrier family 6 member 3): cellular pActivity 5.66
- SLC6A4 (solute carrier family 6 member 4): cellular pActivity 5.01

Compound: PD089704
